Organism: Homo sapiens
Source: miEAA, NPInter mature

microRNAs (3):
hsa-miR-224-5p hsa-miR-3152-3p hsa-miR-548p

microRNA set: RP1-17K7.2
